# gga-miR-2985-2-3p

Organism: Gallus gallus
Source: miRDB v6.0
Method: targets predicted by MirTarget, scored from 50 to 100; a score above 80 is most likely real

Predicted targets, score 80 to 90 (18):
- CDC42SE2 (CDC42 small effector 2)
- CH25H (cholesterol 25-hydroxylase)
- COL28A1 (collagen type XXVIII alpha 1 chain)
- CTNND2 (catenin delta 2)
- DPH6 (diphthamine biosynthesis 6)
- IL22RA2 (interleukin 22 receptor subunit alpha 2)
- MCEE (methylmalonyl-CoA epimerase)
- MESDC1 (mesoderm development candidate 1)
- MKKS (MKKS centrosomal shuttling protein)
- PEDS1 (plasmanylethanolamine desaturase 1)
- PRKAA1 (protein kinase AMP-activated catalytic subunit alpha 1)
- RGS13 (regulator of G-protein signaling 13)
- SCN3A (sodium voltage-gated channel alpha subunit 3)
- SENP7 (SUMO1/sentrin specific peptidase 7)
- TMEM132B (transmembrane protein 132B)
- TTLL5 (tubulin tyrosine ligase like 5)
- UBE2E1 (ubiquitin conjugating enzyme E2 E1)
- VSNL1 (visinin like 1)

Predicted targets, score 90 to 100 (5):
- CCNT2 (cyclin T2)
- KHDRBS2 (KH RNA binding domain containing, signal transduction associated 2)
- MGAT4A (alpha-1,3-mannosyl-glycoprotein 4-beta-N-acetylglucosaminyltransferase A)
- TCF7L2 (transcription factor 7-like 2 (T-cell specific, HMG-box))
- TRAPPC8 (trafficking protein particle complex 8)

Transcript models since retired from RefSeq, score 80 or more (19):
XM_015282600, XM_015289630, XM_015283456, XM_015288556, XM_015277715, XM_015283457, XM_015281793, XM_015288554, XM_015288548, XM_015289621, XM_004939409, XM_015286807, XM_416117, XM_015289636, XM_015296439, XM_004939408, XM_001231916, XM_015286805, XM_015288555
